TSHZ3 (teashirt zinc finger homeobox 3)
Homo sapiens, ChEA3 tissue library, brain

Content: genes co-expressed with the factor in samples of this tissue

Co-expressed genes (300):
RP11-622J9.1, PABPC1P7, SLC46A2, KCTD9P3, PABPC1P8, PABPC1P12, RP11-93K22.1, ACAP2, RP5-966M1.7, CYP2A6, RNF103, GIMAP8, CTD-2666L21.3, OTUD1, TVP23BP1, RP3-399J4.1, NCAM1, INA, GPR85, STMN2, PTP4A2P2, FCF1P1, NELL1, ASAP2, FOXP2,
COQ6, MLN, FAAHP1, KIF21B, RP5-827A12.2, CELF3, SYT4, CD200, OR5M12P, ATCAY, NXPH4, MTND2P21, ADAM20P3, MAPK8, ONECUT2, PLXNA1, SRRM4, KIDINS220, HECTD4, JAKMIP2, PRPF19P1, SLC17A6, CDK5R1, ZMIZ1, L1CAM,
MYT1, SH3PXD2A, ZNF573, WDR19, CELSR3, HOXB5, CRMP1, GPRIN1, DCC, ANKS1A, SCN3A, SAMD3, HOXB8, FNDC5, SLITRK1, AFAP1, CHD3, PSMD7P1, FRY, RBFOX2, RP3-403A15.5, GPC2, GDAP1L1, DYNC1H1, STMN4,
ZC2HC1A, SMG1P7, SGIP1, RBP1, XKR4, OSTN, IGLON5, SMPD3, RIMBP2, BTBD1, NEFM, SEPTIN3, DUSP8, HOXB3, MATCAP1, HOXB9, RP11-568G11.4, PGAP1, MYT1L, SHC2, ELAVL4, KALRN, GPATCH8, BMPR2, CEP170,
KDM5B, KDM6B, KIF5C, PTPRS, MTMR7, FEM1B, PATL2, GSK3B, TRIM51JP, BASP1, POU4F1, RAI1, FGF14, MARCHF4, ADAMTS10, MAPRE2, SPTAN1, XPR1, RTN4, APC2, PLPPR1, DPYSL3, FRMPD2, PLIN4, PLXNA3,
CLSTN2, CACNA1H, UBE2QL1, TRIO, CHST8, CSRNP2, AFF4, RPRM, MACO1, BRPF3, ANK3, GRIK2, SCRT2, CUX2, AKAP6, ELAVL3, BRAF, TUBB3, POGZ, PLAC1, SCN3B, KIF1B, NREP, SCG3, ACTL6B,
SLC35E2B, CLASP2, WDR86, NEFL, KIF3C, TTC3, ZSWIM5, PCDH7, CACNA1C, DCLK1, HECW1, KIF26A, GLRA2, HERC1, IRGQ, NHLH2, CTIF, TMEM132E, SHANK2, LRRTM4, MLLT11, PARP6, GPR135, NEK7, DOP1A,
ST6GAL1, RP11-295P22.2, GPR45, RGMB, NDST3, CAMSAP2, CLMP, MGAT5B, MEIS2, MAFB, SPEG, SPEN, RPS6KL1, PLXNA4, SESTD1, SLC5A7, SYT8, PTPRD, RERE, SYN3, MEIS3, KIFC3, NBEA, ZNF174, SAMD10,
EVL, FLRT2, RUNX1T1, MAP6, TRIM51, TUBB2B, BEX2, CTNNA2, NRG3, NOVA2, NFAT5, ONECUT3, PGM2L1, GRIA3, CMIP, NXF2, NSG1, FAM219A, BTBD8, GNB1, ST8SIA2, GRK3, AFG3L1P, TCAF1, GNG2,
ANKRD52, HOXD3, LZTS1, SLIT3, SEMA3C, H1-0, PPFIBP1, SLC44A5, PBX1, CAMSAP3, GTF2IP4, PRRC2B, SOX14, DLGAP2, EIF4G3, MAP1B, HOXB6, FMN2, THSD7A, MUC22, LRP1, ISLR2, NFASC, DDX17, SRCAP,
FAM20C, PTPRO, CLASP1, DIP2C, FAR2P2, TMEM132A, TBR1, GPR18, SORCS3, RABGAP1L, MTUS2, IGSF3, BACH2, C11orf87, PIGCP1, ASIC4, PHOX2B, AL034550.1, AP2B1, MYCBP2, CELSR2, NMNAT2, UNC79, WDFY3, TANC2,
ESRRG, PAK3, CACNA2D1, ENC1, ADD2, ATP9A, ATRN, PCBP4, AKT3, LRRTM2, ELAVL2, CHL1, SREBF2, MYO5A, CD4, AGAP1, PLPPR3, WNK2, RUFY3, MAPT, TTN, CNST, RTN1, SSBP3, TMEM121B
